Disease: immunodeficiency 26
Species: Xenopus tropicalis
Database: Alliance of Genome Resources disease annotations
Description: A severe combined immunodeficiency characterized by virtually absent peripheral B and T cells but normal numbers of NK cells, complete block in B-cell differentiation, and a defect in slow repair of DNA double-strand breaks in fibroblasts, that has material basis in homozygous or compound heterozygous mutation in the PRKDC gene on chromosome 8q11.21.
Identifier: DOID:0111961
Synonyms: IMD26; immunodeficiency 26 with or without neurologic abnormalities; PRKDC-related condition; SCID due to DNA-PKcs deficiency; severe combined immunodeficiency due to DNA-PKcs deficiency
Parent terms: is a autosomal recessive disease; is a severe combined immunodeficiency; is a Neurologic Manifestations
Evidence codes: IEA electronic annotation

Associated genes (1):
- prkdc (protein kinase, DNA-activated, catalytic subunit): implicated via orthology, IEA based on PRKDC (Hsa)
